Organism: Rattus norvegicus
Source: Alliance of Genome Resources disease annotations
Evidence codes: IEA electronic annotation

Associated genes (1):
- Akap9 (A-kinase anchoring protein 9): implicated via orthology, IEA based on AKAP9 (Hsa)

Disease: long QT syndrome 11
A long QT syndrome that has material basis in dominant inheritance of mutation in the AKAP9 gene on chromosome 7q21.2.
Identifier: DOID:0110652
Synonyms: AKAP9-RELATED CONDITION; LQT11
Parent terms: is a autosomal dominant disease; is a long QT syndrome
